# larval VO1 motor neuron

Organism: Drosophila melanogaster
Source: Alliance of Genome Resources curated wild-type expression

Motor neuron of the 3-1 lineage with a large cell body located adjacent to that of RP1 (Schmid et al., 1999). It innervates the contralateral ventral oblique muscle 1 (VO1; muscle 30) (Zarin et al., 2019).

Genes expressed here (5):
- exex (extra-extra): (embryonic stage 16, immunohistochemistry) PMID:22219354
- kek6 (kekkon 6): (third instar larval stage, in situ reporter) PMID:28846707
- Lim3 (Lim3): (embryonic stage 16, in situ reporter) PMID:9892357
- side-VIII (sidestep VIII): (embryonic stage 16, RNA in situ) PMID:28829740
- tup (tailup): (embryonic stage 16, immunohistochemistry) PMID:22219354; (embryonic stage, in situ reporter) PMID:9115734; 1 more

Further genes annotated to more specific terms (1):
- trol (terribly reduced optic lobes)

Identifier: FBbt:00001456
Synonyms: MN-VO1; MN30-Ib; RP4 motor neuron
Parent terms: is a RP neuron; is a lineage NB3-1 primary motor neuron; is a type Ib motor neuron; is a larval internal muscle motor neuron
Child terms with annotated genes: larval A1-7-innervating VO1 motor neuron (3)
